Set: lens fiber cell morphogenesis (GO:0070309)
Species: Danio rerio
Database: FishEnrichr library GO Biological Process GeneRIF
Set type: genes linked to the term through PubMed papers that mention both

Genes (12):
cdh1 cdh2 ddx39ab egr1 fgf19 fn1a foxe3 gdf6a hsp70.3 itga5 pitx3 ptk2ab
